Organism: Homo sapiens
Source: Enrichr library Rare Diseases GeneRIF Gene Lists
Set type: genes associated with a disease
Resource: https://www.ncbi.nlm.nih.gov/gene/about-generif

Genes (33):
- CAT (catalase)
- MIR1-1 (microRNA 1-1)
- ZEB1 (zinc finger E-box binding homeobox 1)
- MIR200C (microRNA 200c)
- TNNT2 (troponin T2, cardiac type)
- HAS3 (hyaluronan synthase 3)
- CTSL (cathepsin L)
- ATP2A2 (ATPase sarcoplasmic/endoplasmic reticulum Ca2+ transporting 2)
- EDN1 (endothelin 1)
- BFAR (bifunctional apoptosis regulator)
- MT2A (metallothionein 2A)
- MYBPC3 (myosin binding protein C3)
- ANGPTL8 (angiopoietin like 8)
- ANKRD1 (ankyrin repeat domain 1)
- E2F1 (E2F transcription factor 1)
- BRCA1 (BRCA1 DNA repair associated)
- NRG1 (neuregulin 1)
- GDF15 (growth differentiation factor 15)
- GSTM1 (glutathione S-transferase mu 1)
- CBR3 (carbonyl reductase 3)
- TRPM2 (transient receptor potential cation channel subfamily M member 2)
- TLR2 (toll like receptor 2)
- CELF4 (CUGBP Elav-like family member 4)
- CNR1 (cannabinoid receptor 1)
- GSTT1 (glutathione S-transferase theta 1)
- BRCA2 (BRCA2 DNA repair associated)
- TLR4 (toll like receptor 4)
- CBR1 (carbonyl reductase 1)
- ERBB2 (erb-b2 receptor tyrosine kinase 2)
- CXCR4 (C-X-C motif chemokine receptor 4)
- CTSB (cathepsin B)
- SOD2 (superoxide dismutase 2)
- MIR1-2 (microRNA 1-2)

Gene set: Cardiomyopathy due to anthracyclines
